NACA2
Homo sapiens, miEAA, NPInter mature

microRNAs (7):
- hsa-miR-106a-3p
- hsa-miR-17-3p
- hsa-miR-20a-3p
- hsa-miR-519a-3p
- hsa-miR-519b-3p
- hsa-miR-519c-3p
- hsa-miR-935
